Organism: Bos taurus
Source: Gene Ontology annotations
Aspect: molecular function
Evidence codes: IEA electronic annotation

Genes annotated directly: enables, IEA (5):
KDM4B, KDM4C, KDM4A, KDM1A, LOC524768

GO term: histone H3K9me2/H3K9me3 demethylase activity
Catalysis of the removal of a methyl group from a tri or a dimethyl-lysine residue at position 9 of the histone H3 protein. This is a dioxygenase reaction that is dependent on Fe(II) and 2-oxoglutarate.
Identifier: GO:0140684
Synonyms: histone H3-tri/dimethyl-lysine-9 demethylase activity
Parent terms: is a 2-oxoglutarate-dependent dioxygenase activity; is a histone H3K9 demethylase activity
